microRNA set: male germ cell nucleus (GO:0001673)
Species: Rattus norvegicus
Database: miEAA, GO Annotations indirect mature

microRNAs (3):
rno-let-7d-3p, rno-miR-134-5p, rno-miR-18a-5p
